positive regulation of systemic arterial blood pressure (GO:0003084)
Homo sapiens, miEAA, GO Annotations indirect mature

microRNAs (1):
- hsa-miR-335-5p
